Set: pulmonary valve insufficiency
Species: Homo sapiens
Database: Harmonizome dataset DISEASES Text-mining Gene-Disease Association Evidence Scores
Description: A pulmonary valve disease that occurs when the pulmonary valve is not strong enough to prevent backflow into the right ventricle. If it is secondary to pulmonary hypertension it is referred to as a Graham Steell murmur. (Human Disease Ontology, DOID_14265)
Set type: disease
Association: gene-disease associations from automated text-mining of biomedical literature
Measurement: association by text-mining

Genes (34):
SLC6A11 YME1L1 CPB1 SLC6A1 BLVRA TRIM25 ELOVL6 PDZK1IP1 NPPB LATS2 PTCH1 FLT4 HBA1 PLN HBA2 ABO PPT1 ETV3 MLX HTR1A PTPA ERAS ANGPT2 CA2 HMGA2
MMD SLC6A4 TBX1 PRRC2A MEFV FGFR1 CCN2 FLT1 ALB
